# synaptic vesicle transport

Organism: Caenorhabditis elegans
Source: Gene Ontology annotations
Aspect: biological process
Evidence codes: IBA biological aspect of ancestor; IEA electronic annotation; IMP mutant phenotype; NAS non-traceable author statement; TAS traceable author statement

The directed movement of synaptic vesicles.

Genes annotated directly (19):
- unc-116 (Kinesin heavy chain): involved in, IMP PMID:15563606; IBA; IEA
- lis-1 (Lissencephaly-1 homolog): involved in, IMP PMID:16996038
- nud-2 (Protein nud-2): involved in, IMP PMID:16996038
- unc-16 (JNK-interacting protein): involved in, IMP PMID:11738026; IMP PMID:15563606
- cdk-5 (Cyclin-dependent-like kinase 5): involved in, IMP PMID:16996038; IBA
- unc-4 (Homeobox protein unc-4): involved in, IMP (occurs in HSN) PMID:24439377
- sng-1 (Synaptogyrin homolog 1): involved in, TAS PMID:11514616
- syd-2 (Liprin-alpha): involved in, IMP (occurs in HSN) PMID:24439377
- cyy-1 (Cyclin-Y): involved in, NAS PMID:20510931
- lin-7 (Protein lin-7 homolog): involved in, IBA
- pct-1 (Cyclin-dependent kinase 17): involved in, NAS PMID:20510931
- unc-26 (Synaptojanin): involved in, IMP PMID:10931870
- dhc-1 (Dynein heavy chain, cytoplasmic): involved in, IMP PMID:16996038
- snpn-1 (SNAPIN protein homolog): involved in, IBA
- lnp-1 (Endoplasmic reticulum junction formation protein lunapark;Endoplasmic reticulum junction formation protein lunapark-1): involved in, IMP PMID:18279315
- klc-2 (Kinesin light chain): involved in, IMP PMID:15563606
- sad-1 (Serine/threonine kinase SAD-1): involved in, IMP PMID:11182085
- lrk-1 (Leucine-rich repeat serine/threonine-protein kinase 1): involved in, IMP PMID:17346966; IBA
- cdka-1 (Cyclin-dependent kinase 5 activator 1): involved in, IMP PMID:16996038

Complexes and other annotated entities (1):
- CyclinY-CDK17 complex: involved in, NAS PMID:20510931

Further genes annotated to more specific terms (3):
- apd-3 (AP-3 complex subunit delta;AP-3 complex subunit delta domain-containing protein)
- dyn-1 (Dynamin)
- unc-104 (Kinesin-like protein unc-104)

Identifier: GO:0048489
Parent terms: is a transport; is a cellular process; is a establishment of vesicle localization; is a synaptic vesicle localization
Child terms with annotated genes: synaptic vesicle budding (3); synaptic vesicle cytoskeletal transport (5)
